Organism: Drosophila melanogaster
Source: FlyEnrichr library GO Biological Process 2018
Set type: genes annotated to a Gene Ontology biological process

Genes (99):
- 14-3-3epsilon (14-3-3epsilon)
- ac (achaete)
- ago (archipelago)
- Aos1 (Activator of SUMO 1)
- Asciz (ASCIZ zinc finger protein)
- asun (asunder)
- babo (baboon)
- Brca2 (BRCA2, DNA repair associated)
- Caf1-55 (Chromatin assembly factor 1, p55 subunit)
- Capr (Caprin)
- caup (caupolican)
- Cdk1 (Cyclin-dependent kinase 1)
- Cdk8 (Cyclin-dependent kinase 8)
- CG10738 (uncharacterized protein)
- CG14020 (uncharacterized protein)
- CG30291 (uncharacterized protein)
- ci (cubitus interruptus)
- Cks30A (Cyclin-dependent kinase subunit 30A)
- Cks85A (Cyclin-dependent kinase subunit 85A)
- crol (crooked legs)
- CycA (Cyclin A)
- CycB (Cyclin B)
- CycB3 (Cyclin B3)
- CycD (Cyclin D)
- CycE (Cyclin E)
- CycG (Cyclin G)
- CycJ (Cyclin J)
- dgt3 (dim gamma-tubulin 3)
- dgt4 (dim gamma-tubulin 4)
- dgt5 (dim gamma-tubulin 5)
- dgt6 (dim gamma-tubulin 6)
- Delta (delta)
- Dsor1 (Downstream of raf1)
- Egfr (Epidermal growth factor receptor)
- endos (endosulfine)
- Fmr1 (Fragile X messenger ribonucleoprotein 1)
- fray (frayed)
- fzr (fizzy-related)
- GckIII (Germinal centre kinase III)
- gnu (giant nuclei)
- gwl (greatwall)
- hay (haywire)
- hep (hemipterous)
- hh (hedgehog)
- hpo (hippo)
- hppy (happyhour)
- Klp3A (Kinesin-like protein at 3A)
- kni (knirps)
- knrl (knirps-like)
- lic (licorne)
- mad2 (mad2)
- mars (mars)
- mbt (mushroom bodies tiny)
- Mcm10 (Minichromosome maintenance 10)
- mei-41 (meiotic 41)
- Mekk1 (Mekk1)
- mi (minus)
- Mkk4 (MAP kinase kinase 4)
- msn (misshapen)
- Mgtor (Megator)
- Myb (Myb oncogene-like)
- Myt1 (Myt1)
- N (Notch)
- nej (nejire)
- Nek2 (Nek2)
- Nup44A (Nucleoporin at 44A)
- Pak (p21-activated kinase)
- Pak3 (Pak3)
- Pi3K92E (Phosphatidylinositol 3-kinase 92E)
- Pitslre (pitslre)
- plu (plutonium)
- png (pan gu)
- Pp4-19C (Protein phosphatase 19C)
- ptc (patched)
- pzg (putzig)
- Ran (Ran)
- raptor (raptor)
- Rbf (Retinoblastoma-family protein)
- Rbf2 (Retinoblastoma-family protein 2)
- Rca1 (Regulator of cyclin A1)
- Rcc1 (Regulator of chromosome condensation 1)
- RecQ5 (RecQ5 helicase)
- sc (scute)
- Sin3A (Sin3A)
- SkpA (SKP1-related A)
- Slik (Sterile20-like kinase)
- slmb (supernumerary limbs)
- smo (smoothened)
- Smox (Smad on X)
- Smr (Smrter)
- stg (string)
- Stlk (Ste20-like kinase)
- Syx5 (Syntaxin 5)
- Tao (Tao)
- mTor (mechanistic Target of rapamycin)
- twe (twine)
- vg (vestigial)
- Wdr62 (WD repeat domain 62)
- Xpd (Xeroderma pigmentosum D)

Gene list: regulation of mitotic cell cycle (GO:0007346)
